positive regulation of glutamine transport
Homo sapiens, Gene Ontology annotations

Any process that activates or increases the frequency, rate or extent of glutamine transport.

Identifier: GO:2000487
Parent terms: is a positive regulation of organic acid transport; is a positive regulation of amino acid transport; is a regulation of glutamine transport
Regulates: positively regulates L-glutamine transport
Aspect: biological process
Evidence codes: IEA electronic annotation

Genes annotated directly (1):
- SLC38A3 (solute carrier family 38 member 3): involved in, IEA
